# negative regulation of locomotion

Organism: Homo sapiens
Source: miEAA, miRPathDB GO Biological process mature

microRNAs (36):
- hsa-miR-1-3p
- hsa-miR-124-3p
- hsa-miR-125a-5p
- hsa-miR-126-3p
- hsa-miR-130a-3p
- hsa-miR-130b-3p
- hsa-miR-133b
- hsa-miR-138-5p
- hsa-miR-140-5p
- hsa-miR-144-3p
- hsa-miR-146a-5p
- hsa-miR-1471
- hsa-miR-148a-3p
- hsa-miR-152-3p
- hsa-miR-155-3p
- hsa-miR-155-5p
- hsa-miR-182-5p
- hsa-miR-19a-3p
- hsa-miR-200a-3p
- hsa-miR-200b-3p
- hsa-miR-200c-3p
- hsa-miR-203a-3p
- hsa-miR-204-5p
- hsa-miR-205-5p
- hsa-miR-206
- hsa-miR-21-5p
- hsa-miR-218-5p
- hsa-miR-223-3p
- hsa-miR-27a-5p
- hsa-miR-29a-3p
- hsa-miR-429
- hsa-miR-451a
- hsa-miR-487b-3p
- hsa-miR-6740-5p
- hsa-miR-6761-3p
- hsa-miR-9-5p
